# Hyperprolinemia

Organism: Homo sapiens
Source: Enrichr library Rare Diseases AutoRIF ARCHS4 Predictions
Set type: genes associated with a disease
Resource: https://amp.pharm.mssm.edu/geneshot/

Genes (200):
A1CF, AADAC, ABCB11, ABCB4, ABCC2, ABCC6, ABCG5, ABCG8, ACAA1, ACOT12, ACOX2, ACSM2A, ACSM2B, ACSM5, ADH1A, ADH1B, ADH1C, ADH4, ADH6, ADI1, AFM, AGT, AGXT, AGXT2, AKR1C4,
ALB, ALDH1L1, ALDH4A1, AMBP, ANG, ANGPTL3, AOX1, APCS, APOA5, APOC1, APOC2, APOC3, APOC4-APOC2, APOH, ARG1, ASGR1, ASGR2, ASL, BAAT, BHMT, BHMT2, BOK, C2, C2orf72, C3,
C3P1, C4A, C4B, C4BPA, C5, C6, C8A, C8B, C9, CERS2, CES1, CFB, CFH, CFHR2, CFHR3, CFHR4, CFHR5, CLUH, CPB2, CRAT, CYP2A6, CYP2C18, CYP2C8, CYP2C9, CYP2D6,
CYP2E1, CYP4A11, CYP4A22, CYP4F2, CYP8B1, DPYS, EHHADH, EPHX1, F11, F12, F13B, F2, F7, F9, FGA, FGB, FGG, FGL1, FMO3, FTCD, G6PC1, GATM, GBP7, GJB1, GLUD1,
GLYAT, GLYATL1, GNMT, GPT, GPT2, GYS2, HABP2, HAO1, HAO2, HGD, HGFAC, HNF4A, HP, HPD, HPN, HPR, HPX, HRG, HSD17B6, INHBC, ITIH1, ITIH2, ITIH3, ITIH4, KIF1C,
KNG1, LDHD, MAOB, MAT1A, MBL2, MLXIPL, MST1, MST1P2, MTARC2, MTND4P20, NFE2L1, NR1I2, OGDHL, ORM1, ORM2, OTC, P4HB, PAH, PC, PCK2, PCSK6, PCYT2, PGLYRP2, PIPOX, PLG,
PLGLB2, PON1, POR, PROC, PRODH2, RBP4, RBP5, RGN, RP4-608O15.3, RP5-966M1.6, RRBP1, RTKN, SAA4, SEC14L2, SEC16B, SELENOP, SERPINA1, SERPINA11, SERPINA4, SERPINC1, SERPIND1, SERPINF2, SHMT1, SLC10A1, SLC22A1,
SLC22A7, SLC25A18, SLC25A47, SLC27A2, SLC28A1, SLC2A2, SLC38A3, SLC39A14, SLCO1B1, STEAP3, TAT, TDO2, TF, TFR2, TJP2, TMPRSS6, TMT1A, TST, UGT1A4, UGT1A9, UGT2B10, UGT2B4, UGT2B7, UROC1, VTN
